# Malignancy

Organism: Homo sapiens
Source: Enrichr library DisGeNET
Set type: genes associated with a disease
Resource: https://www.disgenet.org

Genes (78):
- ABL1 (ABL proto-oncogene 1, non-receptor tyrosine kinase)
- AFP (alpha fetoprotein)
- BCR (BCR activator of RhoGEF and GTPase)
- BSG (basigin (Ok blood group))
- CCAT2 (colon cancer associated transcript 2)
- CD82 (CD82 molecule)
- CDC42 (cell division cycle 42)
- CEACAM5 (CEA cell adhesion molecule 5)
- CLDN3 (claudin 3)
- EFNA2 (ephrin A2)
- EGFR (epidermal growth factor receptor)
- EPHA2 (EPH receptor A2)
- ERBB2 (erb-b2 receptor tyrosine kinase 2)
- EWSR1 (EWS RNA binding protein 1)
- EZH2 (enhancer of zeste 2 polycomb repressive complex 2 subunit)
- FOXM1 (forkhead box M1)
- GAS5 (growth arrest specific 5)
- GNL3 (G protein nucleolar 3)
- HDAC5 (histone deacetylase 5)
- HIF1A (hypoxia inducible factor 1 subunit alpha)
- HNF1A (HNF1 homeobox A)
- HNF1A-AS1 (HNF1A antisense RNA 1)
- HOOK1 (hook microtubule tethering protein 1)
- HOTAIR (HOX transcript antisense RNA)
- HOXA9 (homeobox A9)
- IGH (immunoglobulin heavy locus)
- IKBKE (inhibitor of nuclear factor kappa B kinase subunit epsilon)
- IL17A (interleukin 17A)
- KDM4B (lysine demethylase 4B)
- KMT2A (lysine methyltransferase 2A)
- KRAS (KRas proto-oncogene, GTPase)
- LAMC1 (laminin subunit gamma 1)
- LOC110806263
- MIR107 (microRNA 107)
- MIR150 (microRNA 150)
- MIR19A (microRNA 19a)
- MIR19B1 (microRNA 19b-1)
- MIR21 (microRNA 21)
- MIR320A (microRNA 320a)
- MIR635 (microRNA 635)
- MTOR (mechanistic target of rapamycin kinase)
- NAGLU (N-acetyl-alpha-glucosaminidase)
- NKX3-2 (NK3 homeobox 2)
- NUTM1 (NUT midline carcinoma family member 1)
- PADI2 (peptidyl arginine deiminase 2)
- PARD3B (par-3 family cell polarity regulator beta)
- PLCB2 (phospholipase C beta 2)
- PLK1 (polo like kinase 1)
- POPDC1 (popeye domain cAMP effector 1)
- PPP1R2C (PPP1R2 family member C)
- PPRC1 (PPARG related coactivator 1)
- PTH (parathyroid hormone)
- PTTG1 (PTTG1 regulator of sister chromatid separation, securin)
- RAB24 (RAB24, member RAS oncogene family)
- RRAS (RAS related)
- RUNX2 (RUNX family transcription factor 2)
- SIRT3 (sirtuin 3)
- SIRT4 (sirtuin 4)
- SMUG1 (single-strand-selective monofunctional uracil-DNA glycosylase 1)
- SNAI2 (snail family transcriptional repressor 2)
- SNHG16 (small nucleolar RNA host gene 16)
- SOX17 (SRY-box transcription factor 17)
- SRY (sex determining region Y)
- SS18 (SS18 subunit of BAF chromatin remodeling complex)
- STK11 (serine/threonine kinase 11)
- TERT (telomerase reverse transcriptase)
- TFCP2 (transcription factor CP2)
- TGFBI (transforming growth factor beta induced)
- TP53 (tumor protein p53)
- TXN (thioredoxin)
- USP14 (ubiquitin specific peptidase 14)
- USP5 (ubiquitin specific peptidase 5)
- VIM (vimentin)
- WAS (WASP actin nucleation promoting factor)
- YAP1 (Yes1 associated transcriptional regulator)
- YY1 (YY1 transcription factor)
- YY1AP1 (YY1 associated protein 1)
- ZFAS1 (ZNFX1 antisense RNA 1)
